RIOX2 (Homo sapiens): relations recorded in curated interaction databases

RIOX2 interacts with ANOS1 (BioGRID) [PMID 33961781]; APP (BioGRID) [PMID 21832049]; ASXL2 (BioGRID) [PMID 36180891]; ASXL3 (BioGRID) [PMID 36180891]; BIRC3 (BioGRID) [PMID 30948266]; C1orf174 (BioGRID) [PMID 33961781]; CBX6 (BioGRID) [PMID 33961781]; CCDC140 (BioGRID) [PMID 33961781]; CIT (BioGRID) [PMID 31586073]; CLIC1 (BioGRID) [PMID 35831314]; DDRGK1 (BioGRID) [PMID 32807901]; DDX54 (BioGRID) [PMID 33961781]; DUX3 (BioGRID) [PMID 33961781]; EIF3E (IntAct/BioGRID) [PMID 26496610]; ESR1 (IntAct/BioGRID) [PMID 31527615]; EXOC7 (BioGRID) [PMID 26344197]; FAM9C (BioGRID) [PMID 33961781]; FNTA (IntAct/BioGRID) [PMID 24981860]; FZR1 (BioGRID) [PMID 33306668]; GRB7 (IntAct/BioGRID) [PMID 31980649]; H2BC10 (BioGRID) [PMID 34079125]; H2BC4 (BioGRID) [PMID 34079125]; H2BC6 (BioGRID) [PMID 34079125]; H2BC7 (BioGRID) [PMID 34079125]; H2BC8 (BioGRID) [PMID 34079125].
RIOX2 interacts with H3-3A (BioGRID) [PMID 36089195]; H3-3B (BioGRID) [PMID 36089195]; H3C1 (BioGRID) [PMID 31165872, 36089195]; H3C10 (BioGRID) [PMID 31165872, 36089195]; H3C11 (BioGRID) [PMID 31165872, 36089195]; H3C12 (BioGRID) [PMID 31165872, 36089195]; H3C2 (BioGRID) [PMID 31165872, 36089195]; H3C3 (BioGRID) [PMID 31165872, 36089195]; H3C4 (BioGRID) [PMID 31165872, 36089195]; H3C6 (BioGRID) [PMID 31165872, 36089195]; H3C7 (BioGRID) [PMID 31165872, 36089195]; H3C8 (BioGRID) [PMID 31165872, 36089195]; HEXIM2 (IntAct/BioGRID) [PMID 28514442, 33961781]; HIRIP3 (BioGRID) [PMID 33961781]; HNF4A (BIND) [PMID 14988562]; HNRNPU (IntAct/BioGRID) [PMID 26496610]; HSCB (IntAct/BioGRID) [PMID 28380382]; IFI16 (BioGRID) [PMID 31665637]; ILF3 (BioGRID) [PMID 33961781]; KAT6A (BioGRID) [PMID 36180891]; LIN7C (BioGRID) [PMID 33961781]; LNX1 (IntAct/BioGRID) [PMID 32296183]; LRRK2 (IntAct) [PMID 31046837]; MACROH2A2 (IntAct/BioGRID) [PMID 28514442]; MAGEB2 (BioGRID) [PMID 33961781].
RIOX2 interacts with MECP2 (IntAct/BioGRID) [PMID 28514442, 33961781]; MEIS2 (BioGRID) [PMID 33961781]; MYBBP1A (BioGRID) [PMID 21386990]; MYC (BioGRID/HPRD) [PMID 12091391, 32140074, 36424410]; NAA16 (BioGRID) [PMID 22939629]; NFX1 (BioGRID) [PMID 31059266]; NOL12 (BioGRID) [PMID 26186194, 33961781]; NOL7 (BioGRID) [PMID 24981860]; NOP56 (IntAct/BioGRID) [PMID 26496610]; NPM1 (BioGRID) [PMID 35271311]; NPM3 (BioGRID) [PMID 33961781]; NXF1 (BioGRID) [PMID 22658674]; OGT (BioGRID) [PMID 32994395]; PGGT1B (BioGRID) [PMID 24981860]; POLL (IntAct/BioGRID) [PMID 26186194, 28514442, 33961781]; PRNP (BioGRID) [PMID 36543142]; RAB20 (BioGRID) [PMID 33961781]; RAF1 (BioGRID) [PMID 36244648]; RARA (BioGRID) [PMID 35271311]; RBM18 (IntAct/BioGRID) [PMID 26186194, 28514442, 33961781]; RECQL4 (BioGRID) [PMID 29229926]; RNF123 (BioGRID) [PMID 29676528]; RNPS1 (IntAct/BioGRID) [PMID 26496610]; RPL10 (IntAct/BioGRID) [PMID 26496610]; RPL13 (BioGRID) [PMID 33961781].
RIOX2 interacts with RPL13A (BioGRID) [PMID 33961781]; RPL14 (BioGRID) [PMID 26186194]; RPL17 (BioGRID) [PMID 33961781]; RPL18 (IntAct/BioGRID) [PMID 28514442, 33961781]; RPL18A (IntAct/BioGRID) [PMID 28514442, 33961781]; RPL19 (BioGRID) [PMID 33961781]; RPL26L1 (BioGRID) [PMID 33961781]; RPL27A (IntAct/DIP/BioGRID) [PMID 24814345, 33961781]; RPL3 (BioGRID) [PMID 33961781]; RPL35 (BioGRID) [PMID 35271311]; RPL36 (BioGRID) [PMID 33961781]; RPL4 (BioGRID) [PMID 33961781]; RPL8 (BioGRID) [PMID 26186194, 33961781]; RPS11 (BioGRID) [PMID 35271311]; RPS16 (BioGRID) [PMID 35271311]; RPS6 (BioGRID) [PMID 33961781, 34079125]; RRP1 (BioGRID) [PMID 24981860]; RYBP (IntAct) [PMID 34316702]; SERBP1 (BioGRID) [PMID 28695742]; SH2D3C (IntAct/BioGRID) [PMID 31980649]; SLFN11 (BioGRID) [PMID 33536335]; SOX21 (BioGRID) [PMID 33961781]; SPACA9 (IntAct/BioGRID) [PMID 26186194, 28514442, 33961781]; SPANXN4 (BioGRID) [PMID 33961781]; SRSF4 (BioGRID) [PMID 33961781].
RIOX2 interacts with SRSF6 (BioGRID) [PMID 33961781]; STAU1 (BioGRID) [PMID 36232890]; SURF2 (IntAct/BioGRID) [PMID 26186194, 28514442, 33961781]; TEX56P (BioGRID) [PMID 33961781]; THAP3 (BioGRID) [PMID 33961781]; TXNL1 (BioGRID) [PMID 22939629]; UFL1 (BioGRID) [PMID 32807901]; UIMC1 (IntAct/BioGRID) [PMID 28514442, 33961781]; XRCC5 (BioGRID) [PMID 35831314]; YJU2B (BioGRID) [PMID 26186194, 33961781]; ZNF467 (BioGRID) [PMID 33961781]; ZRANB1 (BioGRID) [PMID 35944360].